Organism: Homo sapiens
Source: DisGeNET, all sources
Class: Anatomical Abnormality

Score 0.1 to 0.3 (7):
- PIGA (phosphatidylinositol glycan anchor biosynthesis class A)
- LARGE1 (LARGE xylosyl- and glucuronyltransferase 1)
- POMT1 (protein O-mannosyltransferase 1)
- SACS (sacsin molecular chaperone)
- GMPPB (GDP-mannose pyrophosphorylase B)
- POMT2 (protein O-mannosyltransferase 2)
- FKRP (fukutin related protein)

Disease: Abnormality of the pons
UMLS: C4024905
